Organism: Canis lupus familiaris
Source: Gene Ontology annotations
Aspect: biological process
Evidence codes: IBA biological aspect of ancestor

Genes annotated directly (1):
- SLC5A6 (solute carrier family 5 member 6): involved in, IBA

GO term: biotin transport
The directed movement of biotin into, out of or within a cell, or between cells, by means of some agent such as a transporter or pore. Biotin is cis-tetrahydro-2-oxothieno(3,4-d)imidazoline-4-valeric acid; the (+) enantiomer is very widely distributed in cells and serves as a carrier in a number of enzymatic beta-carboxylation reactions.
Identifier: GO:0015878
Synonyms: vitamin B7 transport; vitamin H transport
Parent terms: is a monocarboxylic acid transport; is a vitamin transport; is a nitrogen compound transport; is a sulfur compound transport
